Compound: PD229413
Species: Homo sapiens
Database: Probes & Drugs

Targets (4):
- POLB (DNA polymerase beta): biochemical pActivity 6.35
- MEN1 (menin 1): biochemical pActivity 5.05
- KMT2A (lysine methyltransferase 2A): biochemical pActivity 5.05
- RORC (RAR related orphan receptor C): biochemical pActivity 4.8
